# ST18

Organism: Homo sapiens
Source: miEAA, miRTarBase mature

microRNAs (19):
- hsa-miR-451b
- hsa-miR-3911
- hsa-miR-580-3p
- hsa-miR-1255b-5p
- hsa-miR-8056
- hsa-miR-574-5p
- hsa-miR-376c-5p
- hsa-miR-6867-5p
- hsa-miR-376b-5p
- hsa-miR-26b-5p
- hsa-miR-924
- hsa-miR-496
- hsa-miR-6818-5p
- hsa-miR-3691-5p
- hsa-miR-4711-3p
- hsa-miR-4752
- hsa-miR-6744-5p
- hsa-miR-1255a
- hsa-miR-627-5p
